Organism: Mus musculus
Source: miEAA, GO Annotations indirect mature

microRNAs (35):
- mmu-miR-362-3p
- mmu-miR-204-5p
- mmu-miR-680
- mmu-miR-185-5p
- mmu-miR-9-5p
- mmu-miR-3097-3p
- mmu-miR-344d-3p
- mmu-miR-421-3p
- mmu-miR-26a-5p
- mmu-miR-1969
- mmu-miR-466m-3p
- mmu-miR-124-3p
- mmu-miR-466f-3p
- mmu-miR-190a-5p
- mmu-miR-181a-5p
- mmu-miR-466i-3p
- mmu-miR-200a-3p
- mmu-miR-362-5p
- mmu-miR-344e-3p
- mmu-miR-466o-3p
- mmu-miR-434-3p
- mmu-miR-17-5p
- mmu-miR-335-5p
- mmu-miR-210-3p
- mmu-miR-340-5p
- mmu-miR-329-3p
- mmu-miR-335-3p
- mmu-miR-410-3p
- mmu-miR-717
- mmu-miR-203-5p
- mmu-miR-155-5p
- mmu-miR-211-5p
- mmu-miR-703
- mmu-miR-324-3p
- mmu-miR-690

microRNA set: beta-catenin-TCF7L2 complex (GO:0070369)
